upper respiratory tract disease
Homo sapiens, Harmonizome dataset DISEASES Text-mining Gene-Disease Association Evidence Scores

A respiratory system disease which involves the upper respiratory tract. (Human Disease Ontology, DOID_974)

Set type: disease
Association: gene-disease associations from automated text-mining of biomedical literature
Measurement: association by text-mining

Genes (1171):
RNASE3, MS4A2, HRH1, CD79A, IL5, CD4, IL4, PFN4, PDC, PTGDR2, RENBP, PFN1, TAC1, PFN2, TSLP, ICAM1, PDCL, ALB, ATP12A, ATP4A, NPS, PTGDS, CYSLTR2, PI3, EPX,
MUC5B, SLC5A8, CRP, IL1B, CSF2, FLG, CCR3, FOXP3, TNF, GATA3, MPO, KNG1, SCGB1A1, BPIFA1, RNASE2, CCL17, FLNC, LYZ, SEPTIN3, CXCL8, TGFB1, CCL11, LTC4S, YBX2, IL13,
PDZD11, PRTN3, LTF, IL4R, HSF4, VCAM1, CYSLTR1, CMA1, TBX21, DCXR, TLR2, FCER2, CFTR, NAA50, TLR9, ALOX5, FCER1A, VIP, TLR4, KSR1, IGHE, HRH4, STAT6, HTRA3, CD68,
CCL13, NR3C1, SPEG, CCL24, PTGS1, OAF, TRPV1, MRPL4, TBXA2R, SYK, MMP9, C5AR1, LOXL1, CD19, NGF, KRTAP1-1, KRTAP1-3, PTGDR, LGR5, SLC25A46, PCLAF, MINDY3, TAS2R38, IL6, TIMP1,
IL33R, DEFB4A, CLC, CCL22, PTGS2, FLNA, DEFB113, DPP4, POMC, F2RL1, SCGB1D4, CXCL10, MED28, CD86, HRH2, LEAP2, CLCN3, CXCL6, ELANE, CCL26, CAMP, IL2RA, TIMD4, DNASE1, IL10,
CD80, CHIA, SUCLG2, MUC7, NCAM1, CALCA, GYPC, ITGAM, TEF, MUC2, SDAD1, CD40, MMP2, AOAH, SELE, NELFCD, INS, IL1A, IK, AQP5, TLR7, CARD17P, CD63, CCR5, S100A7,
IL17A, TKTL2, TAS2R4, CXCL5, BTK, TAS2R13, PER1, DEFB1, CCL8, PDE5A, TLR3, RORC, TNFSF4, SOD2, TACR1, CLDN7, JUN, ZRANB2, PRAMEF10, IL32, SELL, TPT1, LRRC32, TPM1, CATSPER1,
TAS2R20, CLCA1, ACE, EDNRA, ADAM33, CTLA4, SCP2, STAG2, SNRPD1, NPY, TUBE1, IL33, CSN1S1, CLDN1, HLA-DRB4, IL16, RARS1, FAP, NOS2, KCNE4, CCR8, ACR, SIGLEC8, SCYL1, ALK,
IL2, PGPEP1, CFP, PDE12, TSPO, DEFA4, EBI3, IL1RN, CCL20, TMEM45A, AQP12B, HASPIN, MEFV, HNMT, DMBT1, OR10T2, EDC3, IL17RB, SPEF2, SCGB1C1, PER2, OCLN, PXYLP1, AADACL3, F2,
IL7R, SCGB3A2, C1GALT1C1, HPGDS, MVK, IL31, DPT, CD40LG, TLR6, HLA-DRB1, PTPRN2, HLA-DRB5, HP, PRRC2A, CAT, HPR, IFNG, PGRMC1, ZKSCAN5, LORICRIN, PLG, FN1, CLTA, ALPG, ALPP,
TTLL1, CXCL11, ALPL, NOD1, IL3, ADAMTSL2, SOCS3, TUBA3C, EMSY, CXCL9, OR10R2, CCL2, FOXJ1, LTA, CD209, TAS2R30, CCL5, PHF11, CD69, TRPA1, CHRM3, FADS2, HDC, POSTN, ACTB,
MIR187, TMEM232, HLA-C, CD1C, TNFRSF1B, GAPDH, IFNA1, PTGER4, AICDA, HSD17B8, PLA2G2E, DNAI1, MRC1, DNPEP, ZFPM1, HLA-G, MARVELD2, ACTG1, CD8B, IRAK4, HRH3, CCL4, SOCS5, IL22RA1, LVRN,
PSMB4, TNFRSF1A, IL18, P4HTM, CDH1, MMP7, STAT3, CYP3A4, NAAA, PLA2G1B, CXCR3, SUMF2, NOS3, TAS2R14, CA4, NT5C2, SERPINB4, IDO1, CCR1, BDNF, IFNGR1, SHF, DPCD, RECK, VEGFA,
MID2, TLR10, PPIG, MUC4, CDC42SE1, FUCA2, HBA2, ERH, CCL28, RAX2, TCHH, NEUROD1, GALNT2, ITGA4, HERC4, DNAH5, CD22, DTNA, PRF1, DNAH11, SPINK5, LAP3, LTB4R, NDUFS4, NFAM1,
TRPM8, HLA-DQB1, MIPOL1, CD48, GPX1, CD34, CSF2RA, FADS1, OR10K2, IL13RA1, WDFY2, CXCL13, C1GALT1, PTAFR, CDKN2A, WASHC2C, SFTPA1, PARM1, RDH11, GPX5, ADSL, CD276, GPX4, SIK1, MYD88,
DECR1, CCR2, HLA-DQB3, GOT1, SCG2, SMAD7, ADAMTS10, DNAH1, ORMDL3, PPP1R12B, MMP8, CD55, SERPINE2, RXRB, PDZD4, TAF8, SKA2, C3, TLR8, WARS1, IDS, MMP1, GUSB, GOT2, APOBEC2,
YRDC, TLR1, LEP, HLA-A, NPTXR, CTRL, TPSAB1, NAGS, IQGAP3, TNFRSF4, MAD2L2, CD8A, CCL7, CD9, ACP3, PKD1L1, ASNS, NOD2, TNFSF13B, ETV2, MMP23B, LARS2, RNPEP, ACKR1, TKTL1,
ADRB2, CMPK1, DYNLT1, BRI3, NLRP3, GBP5, DNAH8, ANPEP, TXLNG, FASLG, PNOC, NARS1, CCL27, MIRLET7E, GAS6, PIGR, B4GALNT2, IL17RA, NR1I2, DCBLD2, ADGRE3, CPLX4, NOTCH1, TRIM39, KCNMA1,
FUCA1, TARBP2, SFTPA2, ZNF410, AQP12A, CCL3, RELA, MXD3, KLRC4, PI4KB, SART1, TIMP2, IL9, SLC5A7, LGALS9, NBPF1, LCK, TFRC, ARHGEF16, SLPI, ORAI1, RIT2, CCL4L2, PDSS1, PFAS,
CTH, CLCA4, SERPINB11, SCGB2A1, CCL4L1, MGP, CALML5, MGAM, SERPINA1, PPP1R9B, ARHGEF25, PALD1, NME7, B3GAT1, FGA, TPI1, IVD, TNFRSF18, ENPEP, BCHE, FRMD6, HAND1, LILRA2, SETDB2, CD300LF,
FPR1, HMGB1, GAP43, SELP, CAV2, EPHA4, CBS, CP, NFKBIA, SERPING1, DHRS3, SDF4, PLEK2, CLCA2, HAND2, CEACAM8, MINK1, ACCS, ADGRG6, SMAD2, WNT2B, KIF5C, TJP1, CHIT1, CASP3,
MUC19, ALOX5AP, LSM4, RAG1, BIN1, PRDX6, GPANK1, LY96, DEXI, PDE4A, HES4, TERF2, PPT1, SMAD3, POLI, ZBTB10, IL18R1, TES, IL17RD, COL6A5, FRS2, PTGES, SCGB2A2, PRPF19, TNFRSF14,
SPAG16, ADAT3, MLX, FYRD1, HRK, ITSN2, CXCR1, PI15, MAPK14, PRKRA, LARS1, SLC75A1, SPP1, KLRB1, CD163, MBL2, AGAP3, IGLV3-10, OR5K2, IGLV9-49, LCMT2, MUC6, OR2AG1, CYP2B6, CYS1,
NCOA1, DYNC2H1, WIPF2, FGFR2, CHD7, GOLPH3, THEM5, ADAMTS17, GYPA, LYVE1, LY75, TBX4, MAEA, PDE1C, CPA1, C1orf167, DPEP1, NCS1, REV3L, EMC3, MUC15, PTCH1, GJB6, SGTA, CACNA1H,
ARHGEF7, PCSK9, GIPC1, ARSL, UGT8, RING1, CARD9, GALNT1, PDLIM7, ERCC6, GNAT1, LAMB1, MTA1, ZCCHC7, SV2A, AK7, METAP2, CTC1, TLE5, FOXE1, SEPTIN2, CD248, SEMA3A, DNAI2, ATAD3A,
NACA, PPBP, TGFB3, CDIP1, TNS3, ANGPT1, DHX29, PHIP, MKKS, CXCL14, PDLIM2, FOXL2, FCGR2B, DNAJC16, EHF, TACR2, SNRPD2, IGHG2, CCL19, TKT, GLYATL1, B4GALT1, GP5, LRBA, TBX5,
NPSR1, GSDMA, KRT13, ELP2, SLC6A20, RIPK2, FBN1, BMX, CCL14, MANEAL, GOLIM4, EFTUD2, RNF34, FCGR1BP, GCOM1, NDUFB9, IL23R, ALOX15, GREM2, ATP6V0A2, GIP, CAND1, SIGLEC14, ZEB2, FLT4,
SELENOM, RNASE7, FGF10, SGPL1, KLRC2, DLC1, POMP, TUBA1A, PSAT1, GJC1, MCM8, DLK1, ZMYND10, MUC1, STPG1, ITGAL, MOCS3, BCS1L, KMT2A, APOB, RPS6KA5, DCLRE1C, SEPTIN4, MLN, CWC15,
SRY, UBXN11, LDHA, MMP25, PENK, BCAS4, TUB, ARRB1, CD59, IRF6, CHD2, MCAM, OR4F29, CD58, SEPTIN11, PTPN14, ASPSCR1, ATP8A2, GLP1R, ADAMTS2, TIMP4, THPO, SLC25A16, KLHL27, CLPB,
RORA, PHGDH, UNC119, DDX24, MAFF, NT5C, TIAM1, MTSS1, CR1, CLPP, KLK1, MRO, STING1, C3AR1, JCHAIN, GZMB, TCOF1, PHLDB1, DHODH, EFNB2, ITK, SIX3, GM2A, RASSF1, TNFSF8,
CST1, KLRC1, SELENBP1, IFT122, RIN1, SLC22A7, PGBD1, LAG3, KLRD1, ICAM4, ADH5, SHH, LIG3, NUTF2, CHURC1, SUCLG1, DPM1, MAP3K5, UCHL1, EPRS1, CCDC26, KDM2B, CHD1L, TYROBP, NOL9,
IFNLR1, VEGFC, YJU2B, ASIC3, GSTP1, SLC30A2, FOXC1, MMP12, WDR11, GCG, CTNND1, TNKS, CAV1, SNX9, SPINT2, TBX1, HOXA2, EXT1, TIRAP, FBXO42, CSF3, PDPN, DEFA5, TREM1, LDHB,
DUT, CABIN1, CARS1, SAG, ASS1, F9, TIA1, PPT2, CDON, ZBTB7A, CTSB, SERPINB8, TBX22, TTN, HOPX, IFI30, SOX9, MMUT, FGFR3, GH2, HIRA, OCM2, LRP5, BCL10, PGA3,
PGA4, IL6R, MTR, TAC3, PLCH2, CYP51A1, MX2, PLOD1, DNAH9, CNOT2, OCM, PTER, LCTL, S100A9, GZMA, STATH, FTL, FTH1, CD226, MALT1, SMC1A, PAF1, FGF2, FAM20C, POLB,
ADNP, PTK2B, NDUFS7, MRPL49, MNT, EPHA2, SIX6, IGBP1, ATF3, ISG20, GJA3, AMY1C, AMY1A, AMY1B, TACR3, PROKR2, NANP, TAF1L, POLL, SKA1, SIX4, NCF1C, NPTN, DICER1, AOC3,
ELF3, EPO, TOX, RD3, KIF21A, FICD, CDR2, CREM, MMP14, CD99, HIF1A, NRN1, SP7, DOCK8, GART, FGF9, REN, CD38, PRCP, ZEB1, LAMP3, AREG, PROK2, NCF1, HCLS1,
ASPA, HOXA1, ADRA1D, GCLM, HELT, GRM5, FLCN, LGALS1, SLC5A5, MED12, IL1R2, ICAM3, ECE1, STAT1, BMP4, VASP, ACOT13, SPAG7, CLDN14, ABCB4, NKX6-2, JAK3, PREP, RPS6KA1, EDN1,
CYP2D7, GNS, CA8, CLNK, AVP, NFATC1, EEF2, SERPIND1, EDNRB, PIK3C2A, DEFB104B, CDK11A, PSPH, CYP2D6, SALL4, SIX1, PDCD1LG2, KISS1R, OXR1, VAT1, KISS1, F13A1, IL18RAP, GAN, ENTPD2,
HIPK2, CYP21A2, CYP2C19, ERAS, ALLC, C1QB, FPR3, CA10, BGN, VLDLR, RBP2, AQP11, RYBP, TTL, FGF8, RTN4R, TDP2, NPW, FGFR1, TRAC, ARHGAP26, IDUA, NLRP12, ST6GAL1, E2F4,
SCGB1D2, LGALS8, SMTNL1, TRPS1, CREBBP, DLL1, CPA3, ANOS1, CYP11A1, TPO, KCNK2, PER3, OLFML3, SMUG1, WNT1, NUP153, ACRV1, POR, MX1, PTPRC, ADGRE1, CD46, FBXO11, HSP90AA1, PDIA3,
ARF1, CPA4, GH1, KCNQ5, BET1, C4A, FGF19, KRT19, ESCO2, FPR2, PIDD1, AIM2, TAF1, MYBPC1, RIGI, MASP1, PCBP2, TRPM5, DEFB103A, PPP1R12A, CD7, ITGA2, EDA, SERPINB1, CGB7,
CGB5, EYA4, TRPV4, OAZ1, NUTM1, ANO1, DEFB103B, LTA4H, SCGB3A1, APOLD1, BLOC1S6, GNAT3, SAA1, SYP, DSPP, CGB3, GHRL, IMMT, CGB8, AQP3, JMJD6, IFNL2, PLEKHG5, UBA52, GSR,
RPLP0, IL22, CCL23, TSC22D3, AP2B1, FUT4, CHI3L1, CCL18, TOB1, DHFR, NCF2, THEM4, SCGB1D1, PIN1, LDLR, NPEPPS, MASP2, YME1L1, RNGTT, IL17C, CELA2A, LMNA, CRYGD, NDUFB8, C5,
ASPH, ABCA1, IFITM3, BMP3, ADGRV1, TIMP3, IFNA2, HMOX1, BMP5, KRT84, LGALS7B, KIR3DL2, GRP, PGF, UPK2, FUS, PKN1, SRC, WEE1, NT5E, SERPINC1, HSPA5, BRD4, COLQ, TRAF3,
GHRH, HNF4A, AQP7, CDSN, SMAD4, CD164, AMH, PANX2, GPS1, PTPA, S100A12, TAC4, ZFYVE9, NRP1, NOVA2, ARHGDIB, PRG4, F3, RETREG1, GJB2, CCL21, CD27, DACT3, GGT2P, CKLF,
MAP2K3, PTPN3, CD84, GGT1, PIGA, IL3RA, USP9X, SCRT1, F8, OSBP, P4HB, TERT, SH2D1A, CCL25, ARL6IP5, IL19, APOH, RER1, MC5R, GNAS, RNASE1, SOAT1, NFATC2, ACAT1, IRAK1,
TNFRSF13B, HLA-B, NGDN, RICTOR, IGH, MST1R, PAX2, MAZ, HES5, ASRGL1, CNTLN, GBA1, ABCB1, C1orf174, ICAM2, BMP1, IL23A, CD70, TAPBP, KCNA4, PRNT
